# PMC10319804-41467 2023 38747 MOESM9 ESM.xlsx-KHSRP KD Genes Up-Gene Name

Organism: Homo sapiens
Source: Enrichr library Rummagene signatures
Set type: gene sets mined from supplementary tables of open-access papers
Resource: https://rummagene.com/

Labelled up (1752):
AACS, ABAT, ABCA2, ABCA7, ABCB8, ABCC1, ABCC5, ABCC8, ABCD1, ABHD14A, ABHD4, ABR, ABTB1, ACBD4, ACBD5, ACBD6, ACBD7, ACE, ACOT8, ACP2, ACP6, ACSF3, ACTA2, ACVR1B, ACY1,
ADAM10, ADAM17, ADAM23, ADAMTS13, ADAMTS14, ADAMTS17, ADAMTS7, ADAMTS9, ADARB2, ADCY5, ADCY6, ADCYAP1R1, ADGRB1, ADGRB2, ADGRF3, ADGRG1, AEBP1, AEN, AFF4, AGBL5, AGO3, AGPAT3, AGPAT4, AGRN, AHNAK,
AIF1L, AIFM2, AK1, AKAP11, AKAP12, AKAP9, AKT2, ALCAM, ALDH2, ALDH3A2, ALDH5A1, ALG3, ALS2, AMDHD2, AMER1, AMER2, AMER3, AMIGO1, AMPD3, ANAPC2, ANGEL1, ANGPT2, ANK1, ANK2, ANKEF1,
ANKH, ANKLE1, ANKMY1, ANKRD33B, ANKRD34A, ANKRD42, ANKRD46, ANKRD50, ANKRD9, ANKZF1, ANO6, ANTKMT, ANTXR1, ANXA11, ANXA4, AOC2, AOPEP, AP1G2, AP1S1, AP5B1, APBA1, APBB1, APEH, APLP2, APOL1,
APOL2, AQP1, AQP11, AQP3, ARAP1, ARAP3, ARC, ARFGEF2, ARHGAP22, ARHGAP23, ARHGAP26, ARHGAP6, ARHGDIG, ARHGEF12, ARHGEF4, ARID3A, ARL10, ARL8A, ARMC12, ARMCX4, ARPC1B, ARRB1, ARRDC1, ARRDC3, ARRDC4,
ARSA, ARSG, ARVCF, ASAH1, ASIC1, ASIC3, ASPHD1, ASPSCR1, ASTN2, ATE1, ATF3, ATF5, ATF7, ATG16L1, ATG16L2, ATG2B, ATG9B, ATP10D, ATP11A, ATP2A1, ATP6AP1, ATP6V0A1, ATP6V0B, ATP6V0E2, ATP6V1C1,
ATP7A, ATP9A, ATPAF1, ATXN1, ATXN2, ATXN7L3B, AUH, AUP1, AVIL, AVL9, B3GALT6, B3GAT3, B3GNT9, B4GALNT1, B4GALNT3, B4GAT1, BACE1, BACH2, BAHCC1, BAMBI, BATF3, BAX, BBC3, BBS2, BBX,
BCL11A, BCL2, BCL2L2, BCOR, BDKRB2, BDNF, BEGAIN, BEND7, BGN, BHLHE40, BICD2, BID, BIVM, BLOC1S2, BLOC1S3, BLTP2, BLVRA, BMERB1, BMF, BMP1, BMP8A, BMP8B, BMPR2, BNC2, BRI3BP,
BRINP1, BTBD19, BTBD9, BTG2, BTN2A1, BTN2A2, BTN2A3P, C1QL4, C2CD2, CABIN1, CABLES1, CACNA1B, CACNA2D1, CACNA2D2, CACNB1, CACNG4, CACUL1, CADM1, CADM4, CALCOCO1, CAMK2B, CAMK2G, CAMKK1, CAMKK2, CAMKV,
CAMSAP2, CAPN1, CAPN5, CARMIL2, CASKIN1, CASTOR2, CASTOR3P, CATSPERG, CATSPERQ, CBARP, CC2D1B, CC2D2A, CCDC127, CCDC159, CCDC184, CCDC24, CCDC40, CCDC50, CCDC57, CCDC74A, CCDC74B, CCDC78, CCDC9B, CCN3, CCND1,
CCP110, CD164, CD2AP, CD8A, CDC14B, CDC14C, CDC37L1, CDC42SE1, CDC50A, CDH20, CDHR1, CDK18, CDK19, CDK20, CDK3, CDKN1A, CDON, CDS2, CEL, CELSR3, CEP170, CEP170B, CEP44, CEP89, CERS1,
CERS2, CERS5, CFAP251, CGREF1, CHCHD6, CHD3, CHD5, CHDH, CHKB, CHL1, CHPF2, CHRFAM7A, CHRM2, CHRNA7, CHRNB2, CHST12, CHST8, CHSY3, CIART, CILP2, CITED4, CLASP1, CLBA1, CLCC1, CLCN2,
CLCN7, CLDN15, CLINT1, CLIP1, CLIP3, CLIP4, CLN8, CLSTN3, CLU, CMBL, CNKSR1, CNOT6L, CNTNAP1, COBL, COL18A1, COL2A1, COL5A1, COL6A2, COMMD5, COQ8A, COX10, CPE, CPEB1, CPEB2, CPNE1,
CPT1B, CPT1C, CPXM1, CRABP1, CRACD, CREB5, CRIP2, CROT, CRTAC1, CRTAP, CRTC1, CRY1, CRYBA2, CRYBG2, CSDC2, CSF1, CSNK1D, CSNK1E, CST3, CTC1, CTF1, CTIF, CTRL, CTSA, CTSB,
CTSD, CTSF, CTSL, CTSV, CUBN, CUL4A, CUTA, CUX2, CXCR4, CYB561A3, CYB561D1, CYBC1, CYBRD1, CYFIP2, CYP4V2, CYTH1, DAAM1, DAB1, DACT1, DAZAP2, DCAF4, DCAF4L1, DCAF4L2, DCHS1, DCLK1,
DDB2, DDHD2, DDN, DDR1, DELE1, DENND3, DENND4B, DENND6B, DGAT2, DGKE, DGKG, DGKQ, DHX40, DICER1, DIP2A, DIPK1A, DISP2, DLC1, DLGAP2, DMTN, DNAAF19, DNAH1, DNAJB5, DNAJC12, DNAJC16,
DNAJC6, DNASE1L1, DNASE1L2, DNM1, DNPEP, DOC2A, DOCK11, DOCK4, DOCK5, DOK4, DOK7, DPH1, DPP6, DPP7, DPYSL4, DRAM1, DRC4, DRC5, DRC8, DSE, DTNA, DTX3L, DUSP10, DUSP2, DUSP26,
DUSP3, DUSP4, DUSP6, DUSP8, DYNC1H1, DYNLT1, E2F5, EDA2R, EEF1A2, EEF1G, EEF2, EFEMP2, EFR3B, EGFL7, EGFR, EIF2AK2, EIF3F, EIF4G3, ELAPOR1, ELAVL2, ELAVL3, ELAVL4, ELK3, EMC7, EME2,
EMID1, EMILIN2, ENHO, ENO2, ENPP2, EOGT, EPB41L1, EPDR1, EPHA2, EPHA5, EPHA8, EPM2AIP1, EPOP, EPS8L2, ERAP1, ERCC6, ERMAP, ETS2, ETV1, ETV4, ETV5, EVA1B, EVPL, EXOC4, EXOC7,
EXTL1, EYA4, EZH1, FADS3, FAHD2A, FAHD2B, FAM110B, FAM110D, FAM131B, FAM13C, FAM149A, FAM163A, FAM163B, FAM167A, FAM171A2, FAM171B, FAM187A, FAM216A, FAM219A, FAM221A, FAM229A, FAM3C, FAS, FAT3, FAT4,
FAXC, FAXDC2, FBF1, FBLL1, FBXL2, FBXL20, FBXL7, FBXO25, FBXO32, FBXO41, FBXW7, FCHO2, FDXR, FECH, FERMT1, FEV, FGF2, FHIP2A, FHIP2B, FHIT, FHL3, FHOD3, FIG4, FIS1, FJX1,
FKBP10, FKBP11, FKBP1A, FKBP1C, FKBP9, FLRT1, FLYWCH1, FN3K, FNDC3A, FNDC3B, FNDC4, FNIP1, FOSL1, FOSL2, FOXC1, FOXJ1, FOXO3, FOXO6, FOXRED2, FRAS1, FRAT2, FRMD4B, FRMD5, FRMPD2, FRMPD2B,
FRRS1L, FSCN2, FST, FSTL4, FTCD, FTL, FUBP1, FUOM, FURIN, FXR1, FXYD6, FXYD6P3, FYCO1, FZD4, G6PC3, GAA, GABRA2, GABRE, GAD1, GADD45A, GAL, GAL3ST3, GALC, GALNS, GALNT6,
GALNT7, GALT, GAMT, GARNL3, GAS6, GATD1, GBA1, GCLC, GCN1, GDF1, GDF15, GDI1, GFOD2, GGT1, GGT2P, GGT3P, GGTLC1, GGTLC2, GGTLC3, GLG1, GLYCTK, GMIP, GNPTAB, GNS, GOLGA3,
GOLIM4, GOLM1, GOLM2, GPAM, GPATCH1, GPC3, GPLD1, GPR107, GPR146, GPR173, GPR3, GPR35, GPRASP1, GPRC5C, GPX1, GRAMD1A, GREB1, GREB1L, GRIA3, GRIK3, GRIN2C, GRINA, GRIP2, GRIPAP1, GRK3,
GRN, GSS, GSTM2, GTF2IRD2, GTF2IRD2B, GTPBP3, GUCY1A1, H2AC25, H2BC5, H3-3A, H3-5, H6PD, HAGH, HAGHL, HAPLN3, HAS3, HBP1, HCCS, HCN4, HCRTR1, HDAC10, HDAC4, HECTD4, HEMK1, HERC4,
HES7, HEXA, HEXD, HGSNAT, HHAT, HIBADH, HID1, HIF3A, HIP1R, HIPK3, HIVEP2, HLF, HMBOX1, HMCN2, HMGXB3, HMOX1, HOMEZ, HOXD10, HOXD3, HOXD9, HPDL, HPS6, HRH3, HS3ST4, HS6ST3,
HSBP1L1, HSD11B2, HSD17B1, HSD17B11, HSF4, HSPA4L, HTRA1, HTT, HYAL2, HYAL3, ID2, IDS, IDUA, IFITM10, IFT140, IGDCC4, IGF1R, IGF2, IGF2R, IGFBP3, IGSF8, IGSF9B, IKBIP, IKZF5, IL11RA,
IL17RD, IL27RA, INF2, ING4, INPP1, INPP4A, INPP5D, INPP5J, INSM1, INSR, IP6K3, IQCE, IQCJ-SCHIP1, IQCN, IQSEC1, IRF2BP2, IRF2BPL, IRF5, IRF6, IRGQ, IRS2, ISCU, ISL1, ISLR, ISLR2,
ISYNA1, ITGA1, ITGA2, ITGA3, ITGB1, ITGB5, ITGB8, ITM2B, ITPR1, ITSN2, IZUMO4, JADE2, JADE3, JAG1, JAG2, JAK1, JPH3, JRK, JSRP1, KANK3, KANTR, KATNIP, KAZN, KBTBD11, KCNAB2,
KCNC4, KCNF1, KCNIP2, KCNIP3, KCNJ11, KCNK1, KCNK6, KCNMA1, KCNS2, KCNV1, KCTD13, KCTD20, KCTD7, KDM4B, KHDC4, KHK, KIAA0930, KIDINS220, KIF17, KIF1B, KIF26A, KIF26B, KIF3A, KIF3C, KIF5A,
KIF6, KIF7, KIFC2, KIFC3, KLF10, KLF15, KLF3, KLF9, KLHL15, KLHL20, KLHL22, KLHL24, KLHL3, KLHL30, KLHL7, KLRG1, KLRG2, KMT2E, KREMEN2, KSR1, L3MBTL1, LAMB2, LAMC3, LANCL1, LAPTM4A,
LASP1, LAYN, LBH, LCAT, LCN12, LDB1, LDLRAD4, LDOC1, LEFTY2, LENG8, LGALS3BP, LGR5, LHFPL2, LHFPL4, LHX6, LHX8, LIF, LIG3, LIMD1, LIMD2, LIME1, LIN7B, LINGO1, LMF1, LMNA,
LONRF2, LOXL4, LPAR2, LPIN3, LRFN2, LRFN4, LRIG3, LRP1, LRP10, LRP5, LRP8, LRPAP1, LRRC24, LRRC27, LRRC61, LRRC73, LRRC74B, LRRC75B, LRRC8B, LRRIQ1, LRRN2, LSM14B, LTB4R, LTBP2, LTBP3,
LUC7L3, LYPD1, LYRM1, LZTR1, LZTS3, MAB21L2, MACROD2, MADCAM1, MADD, MAFF, MAGI3, MAMDC4, MAMLD1, MAN1A2, MAN1C1, MAN2A2, MAN2B1, MAN2B2, MAN2C1, MANEAL, MANSC1, MAOA, MAP1LC3B, MAP1LC3B2, MAP3K1,
MAP3K10, MAP3K20, MAP7D2, MAPK10, MAPK12, MAPK6, MAPK8, MAPK8IP3, MAPT, MARCHF11, MARCHF4, MARK4, MARVELD1, MAST1, MAST3, MAST4, MAVS, MB21D2, MBLAC2, MC1R, MCF2L, MCFD2, MDGA1, MDM2, MDN1,
MECOM, MEF2A, MEGF6, MEGF8, MEIS3, MEIS3P1, MEIS3P2, METAP1D, METRNL, MFGE8, MFSD2A, MGAT3, MGAT4B, MGRN1, MIB2, MICAL1, MICAL2, MICAL3, MICALL1, MID1, MIGA1, MIMS2, MINDY1, MINDY4, MKNK2,
MKRN1, MKRN4P, MMP11, MMP17, MNT, MOAP1, MOB3C, MOK, MORN4, MPP2, MPP3, MPST, MPV17, MPZ, MROH6, MRPL51, MST1R, MTCL1, MTHFD2L, MTR, MUC19, MXD4, MXI1, MXRA7, MYCN,
MYO5B, MYO9A, MYT1, MYT1L, MZF1, N4BP2L1, N4BP3, NAB2, NACC2, NADSYN1, NAT14, NCKAP5, NCOA7, NCS1, NDEL1, NDFIP2, NDRG2, NDRG4, NDUFAF6, NDUFAF7, NECTIN4, NEDD4L, NEDD9, NEFH, NELL1,
NEURL1, NEURL2, NFASC, NFE2L1, NFIA, NFIX, NHERF2, NHSL3, NINL, NIPAL4, NIPSNAP1, NKPD1, NLN, NLRC5, NME3, NMNAT2, NOA1, NOL4L, NOS1AP, NOTCH3, NOVA2, NPB, NPDC1, NPLOC4, NPTXR,
NQO1, NQO2, NR1D2, NR4A1, NRBP2, NRCAM, NREP, NRG1, NRP1, NRSN1, NRSN2, NTPCR, NTRK3, NUDT15, NUMA1, NXPE3, NYNRIN, OBSCN, OCRL, OGDHL, OGFR, OGT, OLFM2, OPRD1, OPRL1,
OR11L1, OR14A16, OR14L1, ORAI3, OSCP1, OSGIN1, OXLD1, P2RX5, P2RY6, P4HTM, PACC1, PACS1, PACS2, PACSIN1, PAFAH2, PAGR1, PALD1, PALM, PALM2AKAP2, PALM3, PARP3, PARP8, PARP9, PATJ, PBXIP1,
PCBP3, PCDH17, PCDH8, PCDHAC2, PCED1A, PCMTD1, PCMTD2, PCNX1, PCNX2, PCSK1N, PCYOX1L, PDE10A, PDE2A, PDE3A, PDIA2, PDK2, PDP2, PDPR, PDXK, PDZD2, PEG3, PELO, PER2, PER3, PEX6,
PFKFB3, PFKM, PFKP, PGF, PGGHG, PGM2L1, PGPEP1, PHACTR1, PHF23, PHLDA3, PHLDB3, PHPT1, PHYHIP, PHYKPL, PI15, PI4KA, PIANP, PIDD1, PIGQ, PIGT, PIGV, PIGW, PIK3IP1, PILRB, PINK1,
PISD, PITPNB, PITPNC1, PITPNM1, PKIA, PLA2G3, PLB1, PLCB4, PLD3, PLD5, PLEKHA2, PLEKHA4, PLEKHA6, PLEKHB1, PLEKHG1, PLEKHG4, PLEKHH1, PLEKHM3, PLK2, PLK3, PLPP5, PLPP6, PLPPR1, PLPPR3, PLSCR3,
PLTP, PLXNA2, PLXNB1, PLXNB2, PLXNB3, PLXNC1, PMAIP1, PMEPA1, PNCK, PNMA3, PNMA8A, PNPLA3, PNPLA7, PNRC1, PODXL2, POLH, POLL, POLR3E, POLR3H, PPARA, PPEF1, PPIC, PPL, PPM1A, PPM1D,
PPP1R3E, PPP1R3F, PPP2R2C, PPT2, PRCD, PRDM11, PRICKLE1, PRKAR1B, PRKCA, PRKCD, PRKCZ, PRKG1, PRMT2, PRNP, PROB1, PROC, PROCA1, PROCR, PROS1, PROX1, PRPH, PRR14L, PRR19, PRR5, PRR7,
PRRT2, PRSS1, PRSS2, PRSS3, PRSS3P2, PRSS53, PRTG, PRUNE2, PRXL2A, PSMD2, PSMG4, PTCH1, PTCHD4, PTEN, PTPRK, PTPRM, PTPRN, PTPRO, PTPRS, PXDN, PYROXD2, QRICH2, QSOX1, RAB11FIP2, RAB36,
RAB3A, RAB3B, RAB6B, RAI2, RALGAPA2, RALGDS, RAMP2, RAP1GAP, RAP1GAP2, RAPGEFL1, RASA3, RASGRF2, RASGRP2, RASSF2, RBAK, RBM19, RBM20, RCBTB2, RCN1, RCN3, REEP1, REEP2, RELB, RELL2, REM2,
RENBP, RETREG3, REXO2, RFK, RFNG, RFPL1, RFPL2, RFPL3, RFPL4A, RFPL4AL1, RFX5, RGS11, RGS14, RHBDF1, RHBDF2, RHBDL1, RHBG, RHEBL1, RHOBTB1, RHOF, RHPN1, RIBC1, RIC1, RICTOR, RIMBP2,
RIMS3, RIN1, RIN2, RIT1, RND2, RNF122, RNF123, RNF150, RNF157, RNF187, RNF207, RNF208, RNF220, RNF227, RNF24, RNF38, RNF5, RNPC3, RPAP2, RPS24, RPS27L, RPS5, RPS6KA1, RPS6KL1, RPSA,
RPSA2, RRM2B, RRP12, RSAD1, RSKR, RSPH3, RSRP1, RTCA, RTL6, RUFY2, RUNDC3A, RUNDC3B, RUSC2, S1PR2, SACS, SALL2, SAMD10, SAMD11, SAMD15, SAR1B, SARAF, SBK1, SCAMP1, SCAMP5, SCART1,
SCG2, SCHIP1, SCN11A, SCN5A, SCRN2, SCRT1, SDC3, SEC14L1, SEC24D, SEC61A1, SECISBP2L, SEL1L3, SELENOF, SELENON, SEMA3A, SEMA3B, SEMA3D, SEMA4A, SEMA4B, SEMA4F, SEMA4G, SEMA5A, SEMA6A, SEMA7A, SEPHS2,
SERINC2, SERPINF1, SERPINF2, SESN1, SESN2, SESN3, SEZ6L2, SFMBT1, SFRP1, SFXN3, SGSH, SH2D3C, SH2D5, SH3BP5, SH3D19, SH3PXD2A, SH3RF1, SH3TC1, SH3YL1, SHANK2, SHANK3, SHC1, SHC2, SHC3, SHISA2,
SHISA5, SHROOM3, SIGMAR1, SIX6, SLC10A4, SLC12A4, SLC12A6, SLC12A7, SLC19A1, SLC1A1, SLC1A2, SLC20A2, SLC22A17, SLC22A5, SLC25A26, SLC25A53, SLC26A11, SLC29A3, SLC2A4, SLC2A6, SLC30A1, SLC30A3, SLC33A2, SLC35B2, SLC35H1,
SLC38A10, SLC38A3, SLC39A13, SLC41A1, SLC41A3, SLC43A2, SLC44A2, SLC44A5, SLC48A1, SLC4A2, SLC4A3, SLC4A7, SLC4A8, SLC67A2, SLC6A15, SLC6A17, SLC6A20, SLC6A6, SLC6A8, SLC6A9, SLC71A1, SLC75A1, SLC7A14, SLC8A3, SLC9A5,
SLC9A7, SLCO3A1, SLCO5A1, SLIT2, SLX1A, SLX1B, SMAD1, SMAD2, SMAD6, SMAD9, SMAP1, SMARCC2, SMIM10, SMIM10L2A, SMIM10L2B, SMIM45, SMPD3, SMPDL3A, SNAP25, SNAP91, SNN, SNUPN, SNX32, SORL1, SOX11,
SOX12, SOX8, SOX9, SPACA6, SPAG7, SPATA18, SPATA2, SPATA20, SPATA25, SPATA6L, SPG21, SPG7, SPHK1, SPOPL, SPRED2, SPRED3, SPRTN, SPRY2, SPRY4, SPTAN1, SPTBN1, SQSTM1, SRC, SRCIN1, SRGAP3,
SRXN1, SS18L1, SSC4D, SSC5D, ST3GAL1, ST3GAL3, ST3GAL5, ST6GAL1, ST6GAL2, ST6GALNAC4, ST6GALNAC6, STAC, STAG3, STC2, STEAP3, STK10, STK11IP, STK32C, STK35, STK36, STON2, STOX2, STUM, STX12, STX1B,
STX4, STX6, STYX, SULF2, SULT4A1, SUMF1, SUN1, SUN2, SUSD1, SUSD6, SV2C, SYN1, SYNGR1, SYNGR2, SYNPO2, SYNPR, SYT11, SYT16, SYT5, SYTL3, TAC3, TAFA2, TAGLN, TAOK1, TAP2,
TAPBP, TAPBPL, TBC1D16, TBC1D20, TBC1D9B, TBCD, TBKBP1, TBX1, TBX2, TBX20, TBX3, TCAF1, TCEA2, TCTA, TEF, TEKTIP1, TENM4, TFDP2, TGFB1I1, TGFBR1, TGFBRAP1, TGIF2, THBS3, THSD7A, TIGD5,
TIMP2, TLCD5, TLE4, TLE6, TM2D1, TM7SF2, TM9SF4, TMC6, TMED4, TMEM108, TMEM117, TMEM120A, TMEM120B, TMEM121, TMEM129, TMEM130, TMEM151B, TMEM170B, TMEM178B, TMEM181, TMEM231, TMEM240, TMEM248, TMEM25, TMEM268,
TMEM38A, TMEM42, TMEM63A, TMEM63B, TMEM63C, TMEM80, TMEM81, TMEM86A, TMEM88, TMEM9, TMEM91, TMOD1, TNFRSF10A, TNFRSF10B, TNFRSF10C, TNFRSF10D, TNFRSF1A, TNNI1, TNRC6A, TNRC6B, TNS1, TNS2, TOB1, TP53BP1, TP53INP1,
TPTEP2-CSNK1E, TRAF3IP2, TRAF4, TRANK1, TRAP1, TRAPPC6A, TRIL, TRIM17, TRIM2, TRIM23, TRIM44, TRIM46, TRIM56, TRIM66, TRIM67, TRIM8, TRIO, TRIOBP, TSC22D3, TSEN2, TSPAN11, TSPAN17, TSPAN2, TSPAN3, TSPAN4,
TSPAN7, TSPO, TSPYL1, TSPYL6, TTBK1, TTC23L, TTC34, TTC39C, TUB, TUBB2A, TUBB2B, TUNAR, TWF1, TXNRD2, TYSND1, UAP1L1, UBE3C, UCHL1, UCN, UHMK1, ULBP1, ULBP2, ULBP3, ULK2, UNC13A,
UNC13B, UNC5B, UNC5C, UNC79, UNC80, UPP1, UQCRQ, URGCP, USP19, USP2, USP32, USP53, USP6, VAMP1, VAMP2, VARS2, VASH1, VASN, VAV2, VEGFA, VEGFB, VGF, VGLL4, VIP, VIPR1,
VLDLR, VMA12, VPS33A, VPS36, VPS37D, VPS39, VPS4B, VSIG10, VWCE, WBP1L, WDFY3, WDR27, WDR45, WDR47, WDR59, WDR73, WDR81, WDR86, WDR97, WHRN, WNK2, WNT2B, WSB1, WTIP, XPC,
YIPF6, YJEFN3, YPEL3, YPEL5, ZBED3, ZBTB20, ZBTB4, ZBTB40, ZBTB7B, ZBTB9, ZC2HC1C, ZC4H2, ZCCHC12, ZCCHC18, ZDHHC11, ZDHHC11B, ZDHHC14, ZDHHC8, ZFC3H1, ZFHX2, ZFHX4, ZFP14, ZFP28, ZFP62, ZFPM1,
ZFTRAF1, ZFYVE26, ZIC4, ZKSCAN7, ZMAT3, ZMAT4, ZNF12, ZNF124, ZNF136, ZNF169, ZNF174, ZNF217, ZNF248, ZNF25, ZNF251, ZNF263, ZNF267, ZNF274, ZNF275, ZNF276, ZNF382, ZNF398, ZNF419, ZNF420, ZNF428,
ZNF431, ZNF469, ZNF471, ZNF532, ZNF580, ZNF605, ZNF606, ZNF623, ZNF652, ZNF667, ZNF670, ZNF692, ZNF703, ZNF704, ZNF750, ZNF773, ZNF791, ZNF836, ZNF839, ZNF841, ZNF852, ZNF880, ZNRF2, ZSCAN18, ZSWIM8,
ZXDC, ZYX

Study: PMC10319804
